# zfh2 (Zn finger homeodomain 2)

Organism: Drosophila melanogaster
Source: GTRD 18.06
Method: at least one ChIP-seq meta-cluster of the factor in the promoter, -1000 to +100 bp from the transcription start site

Bound genes (2187):
CG34290, Vps33B, CG9981, CG11151, Rpe, Zcchc7, CG15118, Reps, pck, Gpdh1, EMC4, AP-1sigma, CG10274, snoRNA:Me28S-G3255a, Coq7, lmgA, CG4199, dock, pre-mod(mdg4)-AB, CG15877, myd, CG31855, nkd, Daxx, CG11263,
CG8312, Polr2F, Fbxl4, CG7386, CG2321, Rassf, l(1)G0320, Spc25, grsm, Arpc4, CG18659, Meics, GlcAT-S, l(3)mbt, CG12379, mir-8, RpS26, CG1943, COX8, CG18661, Mppe, CG8188, TBC1d7, CG4820, FBgn0263755,
CG8036, CG5068, CG1965, asRNA:CR44031, CG12299, Usp5, snoRNA:M, RpL22, l(3)L1231, Nf-YA, Nbr, CG15445, slim, mask, dysf, Etfb, lncRNA:CR43126, CG11456, pasi1, CG4896, lncRNA:CR45643, CG10962, CG2059, CG10747, CG6073,
CR15345, gus, RpS21, IKKbeta, Rbf2, FBgn0032361, mars, Ccz1, loj, CG3860, SsRbeta, CG17294, snoRNA:Me28S-U2134a, ATPsynE, M7BP, Rrp6, CG43346, Ugalt, Mec2, Or9a, CR43670, CG13018, Hmbs, Cnx99A, Myo31DF,
RpL27, prage, PNPase, beag, Smyd3, Ype, Mtl, Ire1, IntS9, NUCB1, CG12321, Ucp4A, SuUR, CycB, pins, TppII, FBgn0033465, Ip6k, CG7745, tRNA:Leu-TAA-2-1, blw, dlp, SNRPG, CG7208, numb,
CG10147, l(2)37Bb, mts, lncRNA:CR45478, ND-B18, mRpL35, CG13392, Epp, Sans, Vha100-2, barc, Strip, Hap40, Gen, ND-MWFE, CG33116, Idh3g, E(z), oaf, Gga, tRNA:Ile-AAT-1-4, Afti, CG10383, P5CDh1, Arp3,
AOX3, RagA-B, CG10555, CG15097, CG7099, CG7006, ppk29, Dci, CG31122, pre-mod(mdg4)-W, whd, HtrA2, asRNA:CR45928, unc, Faf2, MED4, CG5180, pyx, Su(H), DCTN1-p150, Taf8, Sema1a, CG3281, klar, RhoGAP19D,
imd, dl, Srp54k, Als2, dpr20, CG9662, RpL4, Kank, CG14683, CG3163, Myo95E, Rlb1, IntS10, Mkk4, CG12118, gce, COX6B, CG2816, eEF1alpha1, Taf1, Trpm, Lint-1, eIF1, Ras85D, CG3071,
Mtch, sp3, stc, Srg3, CG42336, tsu, Ir60e, mir-305, sturkopf, RpS25, CG12093, CG33331, mRpL4, lncRNA:CR44810, Piezo, tweek, gish, CG7379, row, sff, aPKC, CG8067, CG42258, CtsB, CG7656,
CG12301, snoRNA:Me28S-A774a, FBgn0259700, mtd, RpL37-1, aay, GstT4, Cchl, CAP, GatA, Fib, CG5946, cnc, Su(dx), Rbp1, e(r), Ntf-2, Brf, pre-mod(mdg4)-AD, aralar1, elm, CG12851, beta-PheRS, Dnz1, orb,
fs(1)h, cpo, CG5953, Btk, sgg, CG12194, SLC5A11, raw, cu, FBgn0033356, CG7565, CG13501, CG8249, Fmo-2, Capr, ITP, gwl, esc, CG5776, CG5555, Dyrk3, Bgb, CG7369, mrn, CG8613,
ro, CG1620, Sesn, ND-B22, mthl1, senju, loco, PKD, Tsp42Er, Cul1, CG10214, SCCRO3, bon, TfIIB, CG13016, CG7943, Hel25E, CG46309, alien, CG17271, Sry-delta, pre-mod(mdg4)-E, fws, CG2608, Epg5,
Fer2LCH, CG5254, CG11504, CG9302, msn, HP1b, CG3788, CG12106, Agps, Cyp1, Nuak, bif, conv, mdy, lncRNA:CR44784, CG10802, CG8526, CG6005, CG42380, RpS16, moody, Rif1, lncRNA:CR43686, Eaf, Snx3,
Rsbp15, ssh, Ac13E, nanos, milt, mRpL9, RpL17, dbo, Pif1A, Uhg1, CG5934, Bap60, Mov10, mRpS23, CG9356, CG31650, NaCP60E, Hsc70-4, Fem-1, levy, Larp7, Mrm2, CCHa1-R, lncRNA:CR44440, CG44838,
lncRNA:CR45212, Mur2B, snoRNA:Or-CD11c, Sbat, CG2924, RpS18, CG14762, CG15525, Atg6, CG1812, Pal1, PIG-M, fs(1)Yb, CG13220, CG32137, lncRNA:CR31840, Fntb, CG7083, CG8206, CG13921, BtbVII, Hakai, CG3038, RpL8, snoRNA:Psi28S-2648,
Mettl2, CenG1A, PAPLA1, PolA1, Rack1, CG13919, Ns2, CG8132, CG2790, CG7115, FBgn0036999, CG1677, CG13806, cav, CG32687, CG1774, RpS15, msl-1, RpS15Aa, MEP-1, CG8135, CG14818, CG7768, CG31908, GIIIspla2,
Srp19, CG14100, pigs, peng, RpL11, ced-6, mRpL34, CG15141, CG6984, sbm, CG6094, mei-38, CG6695, Rtnl1, Ten-a, asRNA:CR45008, CG45100, Seipin, CG10435, Vha13, Cam, lncRNA:CR43256, yem, Ptpmeg, CG18809,
CG3032, Nup37, CG12929, CG31075, pst, Ttd14, px, SerT, CG5674, Incenp, CG3356, CG9062, CG33229, CG45064, asRNA:CR44892, Shc, Nmnat, Sptz, CG5721, CG1827, Pgk, CG7130, CG1792, CG6454, Hsepi,
CG5281, Ggamma1, trem, ATP8A, mir-2496, Set, Tailor, Noc2, CG9471, CG15435, eIF3a, Sptr, tRNA:Met-CAT-1-2, fs(1)N, lncRNA:CR42862, RpL19, CG4049, Glo1, CG15120, FBgn0259234, snoRNA:Me28S-A1666a, Rb97D, Unr, velo, CkIalpha,
CCT8, tRNA:Gln-TTG-2-1, Iml1, CG32452, spoon, Mrtf, Snapin, TTLL4A, CG44001, Polr2J, Tpc1, CG10694, gb, Acn, CG7484, wtrw, lncRNA:CR43130, eRF1, dsd, mRpL24, dmt, qkr58E-3, Rilpl, l(2)k14505, pre-mod(mdg4)-Y,
Rnp4F, BubR1, CG42360, CG30010, RpS28b, Nepl20, tun, crc, CG42379, C3G, Bdbt, brk, dgrn, CG42535, nord, mi, bun, Gas41, IleRS, elgi, p24-1, Ogg1, sls, Pde11, brun,
CG8950, Got2, aus, Irbp, Boot, CG17221, CG2258, Alh, CG13531, CG10809, pzg, Rab27, disp, CIAPIN1, Megf8, twin, CG11927, CR33222, Rbbp5, Lrp4, CG17977, CG32022, CG10353, Df31, MED27,
Rap1, TfIIA-L, Tak1, Rab3GAP1, CG8319, CG10602, MESK2, CG4042, CG5355, Tdrd3, CG8372, MED15, CG13896, Dek, park, eEF1gamma, Lipt1, CG7029, CG3548, ckn, Ykt6, mRpL37, Sec8, Oga, CG11858,
CG13295, pre-mod(mdg4)-V, CG11970, ArfGAP3, Mic26-27, CG31145, shot, lqfR, CG10984, lncRNA:CR42657, Dp1, CG1354, Lap1, Dlc90F, mir-275, bcd, RpS20, Pi3K21B, Vha16-1, CG17574, RpL28, Gprk2, Psa, mRpS22, snoRNA:Or-aca5,
mRpL16, CG8414, Pten, CG8004, Rpp20, CG16890, CG42268, zf30C, CG11248, CG7044, mRpL21, FBgn0259704, Pis, CG14434, l(3)73Ah, Cdk12, Pdp, lncRNA:CR42794, CG7632, nebu, pug, Toll-7, eIF3f1, RpL7, dnc,
Bacc, RhoBTB, CG3609, Reph, CG34056, spri, Nepl19, lace, lncRNA:CR43399, CG4887, lncRNA:CR44867, CG3434, CG6550, EndoA, Smn, Dref, Cap-H2, Elp4, snoRNA:Psi28S-1232, Uba1, AGO1, Rab8, alphaCOP, Drat, CG17726,
TAF1C-like, lncRNA:CR45627, CG13585, CG17385, CG5793, Atat, apt, Helz, Nf-YC, Ppt1, Rpn6, Mau2, Klp31E, CG12480, RpS30, CG8360, e(y)2, Srp14, RhoGAP93B, EloB, Vps29, Ube3a, rut, Pfas, HERC2,
Ssb-c31a, lncRNA:CR31044, GCC185, EMC6, CG7601, CG13101, mth, Hem, CG7694, ttv, fs(2)ltoPP43, asRNA:CR45908, CR42875, CG31174, lncRNA:CR44503, sta, RluA-1, CG18128, CG7148, vig2, fy, SerRS, E(var)3-9, SelG, SMC2,
FBgn0037636, Mybbp1A, Pdhb, CG13603, dlg1, Herp, Ets96B, l(3)05822, rumi, Ufc1, CG15362, aph-1, GstE13, CG34001, Tsp42Ea, pds5, Setd3, Act5C, RpL38, CG4022, Pez, CG18135, snoRNA:Me28S-U2134b, pbl, lncRNA:CR43144,
SelT, Glut4EF, asRNA:CR43470, CG42497, Pfdn6, CCT6, tRNA:Asp-GTC-1-4, CG33465, FBgn0031821, snoRNA:Me28S-G2173, CG3085, Tbc1d22, CG1888, pad, Lam, PIG-F, Sugb, Phf5a, Brms1, mib1, RnrS, Cadps, bark, AP-1mu, CG11695,
MICU3, lncRNA:CR44828, papi, CG5013, mys, Msr-110, Rpn3, Cyp6a2, RhoGAP71E, CG44000, Mon1, CG33332, Rgl, CG45065, CG8665, tst, CG7849, CG32982, Dhod, CG11170, Mapmodulin, CAH3, trbd, CG32813, CG7330,
PIG-U, Zfrp8, Ubc6, COX7B, CG2211, Inx7, rdog, lncRNA:CR43808, Sec3, cuff, CG17260, Pex14, RpS4, Syx16, Cdk7, CG17982, CG18549, asRNA:CR42254, chn, larp, RhoGEF2, CG17778, CG32590, l(3)04053, eIF2A,
ntc, asRNA:CR44960, Syx4, CG13698, Syx1A, Mfe2, fsd, amrt, CG10804, Nubp2, Rpt5, CG2200, Vrp1, CG31368, Try29F, bocks, CG10376, Hat1, Ada3, usp, CG14645, pths, cindr, MED16, Oatp30B,
hpo, l(2)k09913, MME1, Rpn2, Tim17b1, Cbp20, Lamtor3, snoRNA:Psi18S-1275, FAM21, Usp16-45, Hr96, Asator, MFS18, CG31125, CG2126, Ercc1, Mitofilin, Hsc70-5, brat, CG2006, Hmt4-20, CG8034, Kdm4B, FBgn0262511, Tango10,
Spn55B, Cdc16, Ufsp1, CG17129, Sgf29, Ac78C, Jwa, CG6204, nclb, CG1275, Son, Phyhd1, CG8892, dpr14, hdm, Hacl, CG12024, APP-BP1, Ranbp21, goe, CG3698, IntS11, Nup98-96, CG4707, svr,
Ctl2, Chd1, CG4440, Nelf-E, Top1, trio, unc-5, myo, CG3430, CG2246, Alg3, CG13876, CG1662, lectin-22C, Nopp140, CG14968, CG3626, asRNA:CR44512, Rdh1, Adck1, dup, CG15082, Kdm5, wdb, Lkb1,
CG3009, SF2, mbc, CG31808, eIF6, mei-S332, EMC2B, DPCoAC, atl, COX5A, PIG-C, CG34348, nod, CG12877, CG3104, yps, Pbp95, CG11839, CG7789, ArgRS, smo, CG3437, CG5746, MRP, l(3)72Dn,
CG30411, CG6621, Elys, MED6, dop, Mnat9, CG15747, CG5902, CHES-1-like, Lac, CG10375, ATPsynF, CG8419, PolE4, Cp190, CG18428, CG9175, CG32856, CG3776, asRNA:CR45804, lncRNA:CR43650, Sik3, Smg5, mir-966, ReepA,
Traf6, NFAT, hppy, Irbp18, snoRNA:Or-aca2, PlexB, Vps36, CG31729, Vha68-1, Ptpa, bchs, AANATL7, CG11444, CG11583, CG30159, lncRNA:CR44092, CG13097, CG2656, CG1227, Pgant3, retm, Hph, prod, DCTN6-p27, His2Av,
ninaG, spidey, CG45086, Tsp3A, CG8142, nej, CG5554, inc, Ctf4, Nup58, RpLP0-like, lncRNA:CR46258, Vps50, Fkbp39, kibra, Gdap2, Ttc19, Br140, swa, g, 140up, fkh, ave, SMC6, CG5096,
tefu, cm, CG42233, CG14610, Dic1, eIF2Bbeta, jigr1, Sec61alpha, M1BP, pre-mod(mdg4)-AE, rdgA, CG7992, CG2004, CG12316, mRpL23, CG9890, CG9147, HemK2, PPO3, snoRNA:Psi28S-1175a, ECSIT, Usp32, CG7841, RpL34b, lncRNA:CR44149,
lncRNA:CR44365, CG11267, Ubr3, Nup160, Miro, Pex13, kra, CG34126, CG1785, Tob, asRNA:CR44124, CG14352, CG14414, gfzf, CG7627, mRpS26, rdgC, Blos3, gro, mRpL18, RpL23, shep, psidin, Galk, Pgm1,
Patsas, asRNA:CR43257, spict, cnn, CG11601, Ndf, snoRNA:Psi28S-2562, RhoGAP16F, RpL10Ab, bs, CG13390, Mtap, Atg18a, VhaM9.7-c, asrij, pico, Setx, mRpS11, Charon, CG4313, Pef, Pus1, CG30427, Eato, CG10366,
MICAL-like, da, Tfb4, Dtwd2, RpL32, CG31510, CG9004, tzn, mlt, RpL13, sds22, Arl4, CG4829, Rrp1, CG4860, cact, Acyp2, chb, Kap-alpha3, CG14285, ecd, pita, CG12025, RhoGAP68F, Vha55,
Sec61beta, ThrRS, Spec2, RpL35, Naus, Cmpk, Brca2, Socs16D, HP4, Elp5, snoRNA:Irbp-a, Vha36-1, Keap1, Rpn5, Eip75B, nxf2, AsnRS, Ns4, Acbp1, Pex11ab, EloA, snoRNA:U49:66Db, SLIRP2, ed, scaRNA:MeU1b-A234,
CG32808, CG42361, pre-mod(mdg4)-X, GCS2beta, lncRNA:CR44986, pix, lncRNA:CR45808, lncRNA:CR45221, tou, RabGGTa, InR, CG8353, Zif, RpS6, CG32100, kraken, dod, Polr2H, CG13185, bmm, pre-mod(mdg4)-C, skd, RpL15, mRpL1, mRpL11,
TH1, RabGGTb, MrgBP, CG2519, Rho1, MagR, Rubicon, CG5335, CG13551, Cen, Slbp, idc, Klc, CR43727, PCNA2, Kmn2, T48, mus301, frj, CG33170, lola, CG31021, CG31550, lncRNA:CR45668, CG6966,
Dus3, Atf3, alc, CG6415, SA1, melt, PAN3, stl, CG12643, asRNA:CR46262, CG43102, Gtpx, simj, Glyp, RapGAP1, snRNA:U4:39B, Tsp42Eq, RpL35A, GatC, Fibp, CG4338, east, CG10077, CG5916, cnir,
RpS23, Dyro, spt4, CG15390, Amacr, CG31638, SIDL, CG9641, CG2993, CG32085, CG11857, lama, Gk1, Slh, Grx5, CG3253, eIF4EHP, Naa80, Uros1, Golgin97, Rab40, Art1, Gyf, PGS1, Hk,
alpha-Man-Ib, HPS1, ben, CG5535, amon, Rab30, lncRNA:CR44966, ph-d, HDAC3, CG1971, CG7071, CG14965, CG6962, CG9044, CG8176, Hcs, l(2)gd1, CG15891, CG8490, CG1907, CG13994, Sox14, Dpp10, Rrp5, Ripalpha,
ifc, CG9743, Dpm3, CenB1A, wrd, mxc, Fcp1, CG4496, cmet, NK7.1, CG32264, Gart, Fur1, tRNA:His-GTG-1-2, Cow, lncRNA:CR44127, Cyt-b5, CG3348, caly, CG3744, Cdk4, slgA, mRpS2, Ciao1, hiw,
Targ3, lncRNA:CR44619, l(2)k01209, Dpm2, Mnn1, Naxd, MED17, Ote, Cyp6u1, P58IPK, rdgBbeta, CG11050, Pih1D1, DAAM, FBgn0028336, CG13887, Mondo, alpha-Man-Ia, FBgn0026370, Ifrd1, ND-20, tRNA:Tyr-GTA-1-8, bic, FBgn0051713, CG14314,
CG13933, CROT, Uhg4, SMC1, CG10600, betaggt-I, CG11779, Smyd5, HmgZ, asRNA:CR45895, CG7881, l(2)34Fd, Nrx-1, Pld3, twf, Chro, Deaf1, asRNA:CR44390, CG31957, sut1, Gmd, Nup205, qless, BBIP1, tRNA:Trp-CCA-2-6,
CG11089, snoRNA:Me18S-A469, CG5757, snoRNA:229, Golgin245, snama, ball, snoRNA:Psi28S-3327a, CG6833, Coa8, Pop2, BI-1, Ada, ERp60, CG34213, Gdi, CG9922, CG1416, CG11309, Rad60, CG31431, snoRNA:Or-CD11a, D19A, CG9467, snoRNA:Psi18S-1295,
CG1271, spartin, Tom7, Dys, CG14710, FBgn0266452, Rheb, Abi, scaRNA:MeU5-C46, LanB2, Sin1, Z600, CG10628, Uch-L5, su(w[a]), mRpL53, mTor, CG17625, dikar, CG6565, CG43658, CG8097, E23, ey, Axs,
RtGEF, Bem46, Gclm, MTF-1, Neos, Ric, CG5098, snoRNA:Psi28S-2444, BEAF-32, CG32176, lncRNA:CR45168, Karybeta3, tRNA:His-GTG-1-3, 14-3-3zeta, mei-41, Aef1, CG13605, CheA56a, CG8814, CG42238, sty, sloth1, CG7988, Moe, Gnpat,
uri, Lon, D19B, lmgB, CG33298, Atg8a, aurA, Tcs5, Bulli, HBS1, eIF4G2, Hrd3, Sk2, asRNA:CR46082, Rpp14a, shop, CSN3, Stt3B, Arp5, Ssl1, CG8389, TBC1D23, CG4408, wda, Sply,
p47, FBgn0086031, yip2, tRNA:Tyr-GTA-1-7, rho-7, Claspin, Mkp, Sec63, Su(z)12, CG5973, snoRNA:Me28S-G980, Pyroxd1, eEF5, stau, CHMP2B, asRNA:CR44382, Spt6, Prosbeta1, X11L, BCAS2, sea, CG4619, RpL41, CG31381, Slu7,
Snx21, Rrp42, Dh31-R, BckdhA, Sys1, RpL23A, Sar1, Adar, Su(var)205, Polr3H, HSPC300, CG11975, CG2003, Phs, CG32161, Mer, CG7737, Nxf3, POSH, Gs2, CG42381, CG6686, CG30015, CG4294, mxt,
FBgn0259822, mrj, GlcT, Dph4, CG34231, Tim10, PGRP-LB, CG2017, CG17816, nxf4, betaTub56D, mir-982, by, CG1635, Syn2, Hsp83, CG4297, CG10702, CG3719, Bdp1, CG3552, Sec20, MED30, CG9215, Atg5,
Nacalpha, Lipt2, csw, CG4645, pen-2, CG31274, ctp, Rab18, CG6178, KLHL18, CG8298, Elp6, CG31407, par-6, Doa, tRNA:Trp-CCA-2-2, Hs3st-A, Ppcs, gammaTub23C, rdx, mir-4981, CG30373, lig, Mvb12, rept,
CG2909, PIG-L, Nelf-A, Uck, CG33695, CG8531, Msp300, asRNA:CR44340, RpL18, Spase22-23, RpL14, CG4743, CG10038, CG18622, ArgRS-m, Rint1, Rab39, RpS3A, CG1523, Su(var)2-HP2, CG7218, schlank, RpS10b, lute, app,
Rtel1, CG30457, tamo, VhaM9.7-b, G9a, brm, Krn, sloth2, Ube4B, Tnpo-SR, mthl14, PolD2, jing, CG45101, PIG-Q, Best1, Pgm2a, PGAP3, CG3792, smg, CG3699, Sdb, CG1105, Cox17, Exd2,
Gmppa, La, Caper, CIA30, CG7536, Atpalpha, Tusp, xit, Abl, CG6610, RpS27, Spred, ND-51, CG14286, tay, Vang, Flo2, Coq3, Usp30, CG5112, FBgn0035987, Drp1, Stt3A, Gorab, deltaCOP,
Dph1, Tsp42El, c(3)G, Cnep1r2, Spn42Db, CG5500, CG43293, plu, step, Tango2, CG2811, PlexA, Dsp1, CG2701, Coq4, CG31998, cana, CG2865, CG12096, CG4612, Trp1, CG4497, rig, CG8209, DIP2,
Atet, pippin, CG10336, CG3815, tty, CG15237, CG12016, CG12974, Root, mir-4977, Art4, SAK, Cht11, mir-2493, Dis3, CG3625, eEF2, Sur-8, sau, snoRNA:Me28S-A3407a, PIG-A, CG15784, Plap, msk, CG3511,
CG3588, magu, tws, Kdsr, Kah, Rpt1, CG7600, Tmx3, CG5611, ASPP, RIOK1, CG32448, CG44286, Rbsn-5, CG3847, CG31917, Orct, Atg17, Sas-4, Ufd4, Fer1HCH, CG4558, Jupiter, Sfmbt, IntS4,
didum, CG3308, CG2698, su(r), CG34195, CG1142, Fancm, pll, Non2, CG16721, mrt, CG4593, CG9727, Arglu1, rush, p38a, RpL36A, Pngl, Ctr9, CG42526, P5cr, CG8944, Sf3b6, ND-42, spas,
RpL30, Top2, Pfrx, CG1602, FucTB, CG10898, sm, RasGAP1, slv, lncRNA:CR43301, FBgn0053199, CG31789, Rab7, CG10098, Nt5a, RpL31, Polr2C, Snx27, Vps52, CG13807, raptor, org-1, CG10565, NaPi-III, RhoGEF4,
asRNA:CR45999, E(bx), aop, CG15387, CG15043, Tfb5, CG10338, CG33111, asRNA:CR43425, AcCoAS, Nep1, CG7806, CG8320, CG3337, bgcn, epsilonCOP, RabX1, tRNA:Val-TAC-1-1, FBgn0022772, Herc4, Abp1, Pde6, Vha16-5, CG5087, Cds,
CG3638, WASp, UbcE2M, CG33932, snoRNA:Me28S-A2113, lncRNA:CR44103, Wdr62, CG7810, CG10286, FBgn0086030, U4-U6-60K, Rlip, RYBP, CG3632, CG1607, Arl1, Su(P), lncRNA:CR45321, CG17249, CG45069, Afg3l2, asRNA:CR44429, sei, TRAM, trsn,
asRNA:CR45612, CG12236, Dus2, RpS14b, ZnT63C, Dok, CG42260, CG8079, AMPdeam, Svil, FBgn0259705, CG10026, ms(3)K81, sick, slmb, GluProRS, Polr2B, Sumo, CG17746, RpL36, CG33169, CG18476, CG43345, CG11679, CG1647,
Pdss2, hyx, CG15892, THG, Rs1, CG7744, CG14650, lncRNA:CR44339, SecS, CG12935, tud, Ttc1, Sfp26Ad, TTLL5, CG7564, CG15356, mtSSB, tral, ND-ASHI, or, Sqor, Lk6, CG33155, jar, ND-B17,
lncRNA:CR43900, snoRNA:Or-CD11b, PolG2, Pex16, CG11180, CG42353, Ent2, oxt, Srp68, Art3, CG31038, CG42496, CG14971, Asph, FBgn0261014, IntS6, htk, CG11597, Ing5, Ufd1, Lpin, Tapdelta, Fen1, ND-24, CG8833,
Bro, CG5510, mRpL41, Non3, cno, PIG-G, Fhos, Polr1D, Dpit47, MFS10, Hpf1, DhpD, CG14636, Fsn, Bug22, Cyfip, CBP, muskelin, CG30349, CG34140, Idh3b, Hmu, CG9626, alphaTub84B, CG7328,
Jarid2, CG3407, CG32767, CG6225, ND-SGDH, Neb-cGP, Sodh2, CG4098, CG5065, Lar, Rcd4, CG4927, rno, CG14882, Regnase-1, mgr, if, CG11110, Ogdh, Liprin-beta, ush, CG42808, sgll, Csl4, Enoph,
Syx18, Atg2, CG2921, PIG-K, Cpr, CG33995, pod1, CG6928, CG8202, fliI, RpS27A, scny, Wdr24, tank, Sin3A, Bet3, CG32075, Fpps, Pkc98E, Xe7, CG5003, RpL29, tsr, bin3, CG9948,
lin, RpL13A, Dp, Vlet, CG4586, CG4291, CG7878, CG7639, CG10165, snoRNA:Psi28S-2949, Dap160, mRpL13, shi, Rev1, CG12241, Dg, r2d2, CG3420, Sirt2, REPTOR, Hmgs, CG10343, CG42724, CG6511, Mpp6,
ph-p, Tsp26A, U2af50, CG2931, for, CG2617, Grip71, fok, ssp2, Ndfip, Tnpo, emb, mRpL32, Tgi, CG43295, chif, Ran, FBgn0001974, DUBAI, sol, Tsp42Eg, Gp150, CG5001, Eogt, NC2alpha,
Prx6a, beta'COP, Hexo2, Trmt6, CG33792, bigmax, RpLP0, nrv1, wmd, PIG-Z, CG7183, faf, frc, polo, CG9399, Rme-8, Hsp27, jbug, CG10068, pre-mod(mdg4)-U, C1GalTA, CG7685, CG10413, JMJD6, snoRNA:Psi18S-920,
Acsf2, Pdrg1, CG42788, bbx, Srrm1, CG13850, corolla, Pgi, Ppcdc, Jheh1, mRpS10, snoRNA:U49:66Da, CG3165, CG1316, drn, CG8578, Kdm3, CG30122, CG13901, Pisd, lncRNA:CR43963, lncRNA:CR44895, mri, PRL-1, CG9427,
l(3)psg2, CG14292, temp, mRpL47, Adk2, eIF3c, RanBP3, tth, CG17646, sti, Ptpmeg2, CG9498, mir-303, snoRNA:Me18S-C419, mAcon1, Ip259, CG9386, dre4, YME1L, Pex11c, lolal, Itgbn, CG5815, CG9776, CG42837,
Rtca, CG34163, CG5515, Mcm5, snoRNA:Me28S-G3081a, BORCS6, TfIIA-S, elav, Hacd2, snf, FBgn0263740, RhoGDI, FBgn0260441, Syx17, CG17896, aru, bys, Muted, indra, DCP2, RecQ5, CG11723, CG8908, CG42671, SCCRO4,
spi, E2f2, RpS5a, CG7668, CG7987, sw, mTerf5, CG4360, mir-308, kel, Kap3, CG14671, kud, snoRNA:Psi18S-1347a, CG31886, CG11247, CycD, qm, CG7246, CG5805, Uba2, Spn42Dc, CG7546, MBD-like, Nct,
Dhps, MYPT-75D, CG8187, Galphaq, snoRNA:Me28S-U3344a, Sarm, Usp12-46, snoRNA:Me28S-A774b, CG5114, CG1074, MED7, psq, brwl, jagn, CngA, CG8788, lncRNA:CR44392, RpL27A, Cerk, cue, CG10467, Snap29, SkpA, Hsp68, CG2614,
hay, CG4101, Hydr1, Caf1-180, Ns1, osi, CG11964, Reg-5, CG13775, FBgn0021818, Sgt1, wac, ValRS, Chchd2, spn-A, CG12159, FBgn0037010, scat, CG17834, CG15160, Spn88Eb, CG44774, CrebB, Tmem18, CG15111,
CG14079, Fbw5, bves, FBgn0263039, Gapdh2, lncRNA:CR44620, FBgn0052226, lobo, glo, RpL24, PTPMT1, Pino, RpS29, ERp44, Fkbp14, Tbcd, ACOX1, Ide, CG3862, Taz, dpa, CG31922, CG32115, Taf4, CG5439,
phr6-4, fray, l(2)k09848, trr, Tpi, lncRNA:CR30055, ERR, CG17078, CG5131, CG7950, CG3760, POLDIP2
